Organism: Homo sapiens
Source: Harmonizome dataset PFOCR Pathway Figure Associations 2024
Set type: pathway
Association: protein-pathway associations extracted from figures in published literature
Measurement: association by literature curation

Genes (17):
CCK, DAB2, ELK1, FOS, GPX3, HSD3B1, IGFBP5, LDHA, LEP, MT2A, NFKBIA, PGF, PLAT, SERPINB2, SPP1, TAF1, THBS1

Gene list: PMC1988867__F7
Ingenuity pathway analysis showing regulatory relationships among differentially expressed transcripts (Pathway Figure Optical Character Recognition, )
Study: PMC1988867
Link: https://pfocr.wikipathways.org/figures/PMC1988867__F7.html
